basolateral part of cell
Rattus norvegicus, Gene Ontology annotations

The region of a cell situated by the cell sides which interface adjacent cells and near the base. Often used in reference to animal polarized epithelial cells.

Identifier: GO:1990794
Parent terms: is a cellular anatomical structure; part of basal part of cell; part of lateral part of cell
Aspect: cellular component
Evidence codes: IDA direct assay; IEA electronic annotation; ISO sequence orthology

Genes annotated directly (4):
- Kcne3 (potassium voltage-gated channel subfamily E regulatory subunit 3): is active in, IEA
- Kcnq1 (potassium voltage-gated channel subfamily Q member 1): is active in, ISO
- Rapgef3 (Rap guanine nucleotide exchange factor 3): located in, IDA PMID:18495799
- Vamp8 (vesicle-associated membrane protein 8): located in, ISO
